microRNA set: PIF1
Species: Homo sapiens
Database: miEAA, miRTarBase mature

microRNAs (2):
- hsa-miR-192-5p
- hsa-miR-215-5p
